Organism: Homo sapiens
Source: ChEA3 tissue library, skin
Content: genes co-expressed with the factor in samples of this tissue

Co-expressed genes (300):
BUD31P2, RP11-446P9.1, DASS-312M4.10, RP11-702F3.2, RP5-998G20.1, RP11-302F12.4, RP11-651P23.2, RP11-344N17.6, CCDC191, PRELID3BP10, RP4-612B18.3, RPL36AP10, RP11-471G13.2, HAUS1P2, NDUFB4P4, AC079809.2, RP3-341D10.1, BDH2P1, RP11-93H10.1, SST, CTD-2015B23.2, SPACA5, VDAC2P3, SNRPCP1, RPS26P54,
TRHR, AE000658.25, RP11-32B5.1, ZNF839, RP11-481K9.4, RPL12P5, RPL17P41, CES1P2, GAPDHP26, AC002486.2, RP11-330M2.3, RP11-85L21.5, GPR179, WARS1P1, DAMA-236L13.19, OR9I1, RP11-674E16.1, PDCL3P4, XXBAC-BPGBPG24O18.1, NXF3, MPPE1P1, RP11-321A17.3, KRT18P26, RPEP2, RP11-713H12.2,
RP11-175I17.6, RP11-574K11.27, MOCS1P1, RP11-278L15.4, RP11-365O16.1, SLC2A11, AC010287.1, DIS3L, RP11-93I21.2, MICOS10P2, RP11-451H23.1, AC092569.2, PRR13P7, TMEM52B, DIPK1A, DPH6, AC138517.4, ANGPT4, RP11-162A23.5, RP11-326K13.2, RPL7P51, AC006386.1, AC012005.1, RP11-630D6.1, NPB,
RP11-391L3.5, EFCAB10, STRC, C6orf62, RPS27P20, RP1-228H13.1, RP11-392A14.9, RPL9P28, PAPOLG, RSPH3, TIAM2, BOLL, RPL12P40, KIF25, RP11-14K2.1, CYP4F62P, MYO18A, AC136352.3, LDHBP2, AK9, RP1-169K13.3, CTC-559E9.6, AC139143.2, RP5-994D16.12, RP1-172N19.4,
GYG1P2, RP11-449L13.2, ANKRD36BP1, POGLUT1, ACTR10, AC005077.8, RP11-420H19.3, RBM48, UMAD1, RP11-490K7.1, RP11-677N16.1, C5, CTD-3131K8.1, IMPDH1P10, RP11-613M5.2, RP11-253E3.1, DENND2C, AQP6, ADIPOR1P2, ZNF674, CTA-714B7.4, RP11-552E4.5, CCDC157, PIGB, RP11-304F15.5,
RPL32P29, C1orf50, TMC7, AC079834.1, PLCB1, DBR1, FBXW10, RP3-395C13.1, RPSAP69, CRYGS, PGDP1, RP11-560I19.2, ZNF430, BRAFP1, RP11-889L3.1, RPS6P25, NACA2, GUSBP5, TLK2P1, RSPH10B2, RP11-483G21.3, ZBTB8A, CCNB1IP1P3, RP11-203F10.6, SYT15,
GDI2P2, AC007395.4, BNIP3P5, BICC1, HMGB1P29, XXCOS-LUCA11.5, PTPRVP, ZCCHC9, GSTT4, CSNK1A1, SLC30A2, CTC-425K20.1, STMND1, ZNF567, CTD-2158P22.1, DUTP7, RP11-1319K7.1, RP11-195E2.2, RP11-405L18.4, CDKL3, PHKG1, RP11-99A14.1, IDNK, CRX, UBBP3,
RP4-630J13.1, ABC7-42404400C24.1, RP11-146N23.1, RP3-419C19.2, MTRF1, FLJ42102, CASP1, SHH, ZNF969P, RP11-667M19.1, RP11-439I14.1, SRP19, CYP3A43, MTND4P25, AP006285.1, AP006285.2, HAP1, RPS7P7, CISD1P1, NPHP1, ACTBP7, GAPDHP37, ATP6V0D2, RP11-434D12.1, DAQB-143M3.10,
RPL29P28, KARS1P3, MDS2, RP11-374M1.9, RP11-134K1.2, NADK2, AC083863.5, CCL15, USP49, RP11-570L14.1, ZNF283, MAGI2, C8orf89, MRLN, DOCK8-AS1, SLC5A5, C10orf88, DNAJC27, ZIM3, RPL21P47, KLF17, RPL21P7, ST18, PARP4P1, XAGE5,
POU5F1B, MTCO3P15, CABP4, ZBED11, RSL24D1P4, RP11-316E14.2, CCDC175, PARP4P2, ZNF599, RPL7P47, KCTD18, RPS16P9, RP11-363I22.3, RP11-312A15.3, BBIP1, RAP2C, TAS2R4, FAM161A, IL40, CTD-2061E19.1, RPL23AP77, XRCC6P5, LDHBP1, TM6SF2, LASP1NB,
YWHAQP5, C5AR1, SLIRP-OT1, RP13-93L13.2, RPS3AP32, CTD-2583A14.11, GOLGA6L22, RPL23AP6, AC092638.2, RP11-75A9.1, DEMA1, TLCD3B, RP11-84H6.1, NSRP1P1, PRAM1, RPL21P2, CYP17A1, PLPBP, TMEM67, ABHD18, LYPD6, KIF6, DAND5, ENPP7P4, ACTR3C,
RARS2, RYR3, ACTG1P19, ADGRG2, AC097523.1, RP1-315G1.1, FDPSP6, DCAF13P1, RP1-199J3.5, RP5-988G15.1, BOLA3P1, RP11-809N15.3, RP11-267M23.6, VENTX, RPL21P11, CFAP97D1, CTD-2521M24.4, VDAC1P4, TPT1P7, LINC00933, RSPH10B, LILRA2, RP11-73B8.1, BCL2L10, PDCD6IPP2

Transcription factor: ZNF600 (zinc finger protein 600)
